Organism: Rattus norvegicus
Source: Alliance of Genome Resources disease annotations
Evidence codes: IEA electronic annotation

Associated genes (1):
- Gp6 (glycoprotein 6): implicated via orthology, IEA based on GP6 (Hsa)

Disease: coronary thrombosis
Coagulation of blood in any of the CORONARY VESSELS. The presence of a blood clot (THROMBUS) often leads to MYOCARDIAL INFARCTION.
Identifier: DOID:11847
Synonyms: coronary artery thrombosis; coronary thromboses
Parent terms: is a thrombosis; is a coronary artery disease
